Organism: Rattus norvegicus
Source: miEAA, GO Annotations indirect mature

microRNAs (1):
rno-miR-30a-5p

microRNA set: protein catabolic process at postsynapse (GO:0140249)
